Organism: Homo sapiens
Source: Enrichr library Rummagene signatures
Set type: gene sets mined from supplementary tables of open-access papers
Resource: https://rummagene.com/

Labelled down (350):
ALDH2, ARSB, ASL, ATF7, AVPI1, BAP1, BAX, BCAR1, BCKDK, BCL6, BICRA, BRAT1, BRD2, CAMK1, CAMK1D, CARM1, CC2D1A, CCDC120, CCDC88B, CCDC9, CCNE1, CDC34, CES2, CHAF1A, CHEK2,
CIAPIN1, CIC, CLASRP, COBLL1, COQ4, CRAT, CROCC, CSNK1G2, CSRP1, CTDSP1, CTIF, CTNND1, CTSC, DAGLA, DDA1, DDX11, DDX11L8, DDX12P, DDX27, DDX43, DDX6, DECR2, DELE1, DENND2B, DGAT1,
DHX34, DHX37, DMKN, DMWD, DPP9, DUS3L, E2F1, EDEM2, EEF2K, EIF2AK4, EMID1, EMSY, ERF, EXOSC5, FAM3A, FBLN5, FBP1, FBRS, FDXR, FKBP15, FYRD1, FZD2, GAK, GANAB, GATC,
GET4, GFER, GFUS, GGA3, GNPNAT1, GNPTAB, GOLIM4, GPRC5C, GRHPR, GSTM1, GSTM4, GSTM5, GTF2H4, H1-0, H1-2, H2AC4, H2AC8, HAMP, HCFC1, HES6, HEXD, HIRA, HM13, HMGXB3, HNRNPUL1,
HSBP1L1, IL17RE, INPPL1, INTS1, IRAK1, IREB2, IRF7, ITPKA, ITPRID2, JAG2, JMJD8, JOSD1, KCNMB3, KDM2A, KHSRP, KLC4, KLHL18, LANCL2, LTBR, MAD1L1, MAGOH, MAP2K3, MAPK7, MAPKAPK3, MBD2,
MBD6, MCAT, MCCC2, MCM3AP, MCM7, MCU, MED25, MEN1, MGLL, MGRN1, MIDN, MKNK2, MLLT1, MLXIP, MMACHC, MON1B, MPP7, MPV17L, MRI1, MRPS16, MRTFA, MTA2, MTG1, MTR, MUC3A,
MUC3B, MUC4, MYBBP1A, NAA10, NAA60, NACC1, NADK, NCAPD2, NCOA2, NDST1, NEK3, NET1, NIPAL2, NME1-NME2, NME2, NME2P1, NOC4L, NOL6, NOP14, NOXA1, NPAS2, NUDT22, NUP85, OCEL1, OGFR,
OPLAH, OR2A4, OR2A7, ORC1, ORMDL3, OSBPL7, OTC, OTUD7B, PABPC4, PARP10, PBX1, PCNX3, PCSK7, PDCD11, PDSS2, PEX26, PGAP3, PGPEP1, PHETA1, PHRF1, PIGO, PIP5K1C, PLEC, PMM2, POLD1,
POLR2A, POLR2H, POLR3H, PORCN, PPCDC, PPP1R16A, PPRC1, PRCC, PRKDC, PROSER1, PTDSS2, PTK2B, PTPA, RABEP2, RANBP10, RAPGEF1, RASL11A, RB1CC1, RBPJ, REXO1, RFT1, RIPOR1, RLIM, RNF144A, RNF167,
RNPEPL1, RPIA, RPL22L1, RPL39, RPS2, RPS6KA4, RPS6KB2, RPUSD1, SAMHD1, SARS2, SBF1, SCAF1, SCRIB, SCYL1, SEC24B, SELENOO, SEMA4B, SEMA4G, SETD1B, SETMAR, SH3BP5L, SHKBP1, SHPK, SLC22A10, SLC22A25,
SLC22A9, SLC25A15, SLC25A16, SLC25A19, SLC25A30, SLC2A8, SLC31A1, SLC35D2, SLC35E1, SLC39A7, SLC4A2, SLC66A2, SMPDL3B, SNRNP70, SNRPA, SP1, SPAG17, SPAG9, SPRED2, SPRY1, SPSB3, SPTY2D1, SRCAP, SRRD, STIM1,
STOX1, STX5, SULT1A1, SULT1A2, SULT1A3, SULT1A4, SYMPK, SYVN1, TAF1C, TAF1D, TAF8, TBC1D13, TBCD, TCERG1, TCF19, TCFL5, TFE3, TICAM1, TLCD2, TLNRD1, TMEM129, TMEM134, TMEM201, TMEM223, TMEM63B,
TOMM40, TOMM40L, TP53I11, TP53INP1, TRABD, TRIB2, TRIM36, TRIM62, TRIM8, TTC23, TTC38, TTLL12, TTLL5, TXNRD2, U2AF2, UBXN8, ULBP1, ULBP2, ULBP3, USP42, UTP14A, UTP14C, VARS2, VHL, WDR13,
WIPF2, WIPI2, WIZ, ZBTB16, ZBTB7A, ZC3H7B, ZFAND3, ZFHX3, ZMIZ2, ZNF213, ZNF326, ZNF362, ZNF384, ZNF444, ZNF524, ZNF598, ZNF609, ZNF629, ZNF664, ZNF710, ZNF768, ZSCAN5A, ZSCAN5B, ZSCAN5C, ZSCAN5DP

Gene set: PMC6547541-13059 2019 1713 MOESM2 ESM.xlsx-Clo DN-Unnamed 15
Study: PMC6547541
